Organism: Rattus norvegicus
Source: Gene Ontology annotations
Aspect: biological process
Evidence codes: ISO sequence orthology

Genes annotated directly (1):
- Lamtor2 (late endosomal/lysosomal adaptor, MAPK and MTOR activator 2): acts upstream of or within, ISO

Further genes annotated to more specific terms (81):
- Rock1 (Rho-associated coiled-coil containing protein kinase 1)
- Wdpcp (WD repeat containing planar cell polarity effector)
- Rhod (ras homolog family member D)
- Rhou (ras homolog family member U)
- Acvrl1 (activin A receptor like type 1)
- Col16a1 (collagen type XVI alpha 1 chain)
- Ppm1f (protein phosphatase, Mg2+/Mn2+ dependent, 1F)
- Vapa (VAMP associated protein A)
- Dlc1 (DLC1 Rho GTPase activating protein)
- Apod (apolipoprotein D)
- Dapk3 (death-associated protein kinase 3)
- Ankrd28 (ankyrin repeat domain 28)
- Vegfa (vascular endothelial growth factor A)
- Pak4 (p21 (RAC1) activated kinase 4)
- Peak1 (pseudopodium-enriched atypical kinase 1)
- Arf6 (ARF GTPase 6)
- Ptk2 (protein tyrosine kinase 2)
- Mapre2 (microtubule-associated protein, RP/EB family, member 2)
- Rnf7 (ring finger protein 7)
- Rcc2 (regulator of chromosome condensation 2)
- Phldb2 (pleckstrin homology-like domain, family B, member 2)
- Epha3 (Eph receptor A3)
- Itgb1bp1 (integrin subunit beta 1 binding protein 1)
- Limch1 (LIM and calponin homology domains 1)
- Grem1 (gremlin 1, DAN family BMP antagonist)
- Epb41l5 (erythrocyte membrane protein band 4.1 like 5)
- Slk (STE20-like kinase)
- Vcl (vinculin)
- Iqsec1 (IQ motif and Sec7 domain ArfGEF 1)
- Clasp2 (cytoplasmic linker associated protein 2)
- Fam107a (family with sequence similarity 107, member A)
- Cttn (cortactin)
- Macf1 (microtubule-actin crosslinking factor 1)
- Coro1c (coronin 1C)
- Clasp1 (cytoplasmic linker associated protein 1)
- Pik3r1 (phosphoinositide-3-kinase regulatory subunit 1)
- Efna5 (ephrin A5)
- Camsap3 (calmodulin regulated spectrin-associated protein family, member 3)
- Lrp1 (LDL receptor related protein 1)
- Thy1 (Thy-1 cell surface antigen)
- Actg1l1 (actin, gamma 1 like 1)
- Dusp22 (dual specificity phosphatase 22)
- Myoc (myocilin)
- Rab40c (Rab40c, member RAS oncogene family)
- Poldip2 (DNA polymerase delta interacting protein 2)
- Capn2 (calpain 2)
- Cul5 (cullin 5)
- Osbpl3 (oxysterol binding protein-like 3)
- Smad3 (SMAD family member 3)
- Pten (phosphatase and tensin homolog)
- Dusp3 (dual specificity phosphatase 3)
- Mmp14 (matrix metallopeptidase 14)
- Fermt2 (FERM domain containing kindlin 2)
- Tsc1 (TSC complex subunit 1)
- Myh9 (myosin, heavy chain 9)
- Hrg (histidine-rich glycoprotein)
- Prkca (protein kinase C, alpha)
- Sdc4 (syndecan 4)
- Rac1 (Rac family small GTPase 1)
- AABR07031491.2
- Ldb1 (LIM domain binding 1)
- Ptpra (protein tyrosine phosphatase, receptor type, A)
- Actg1 (actin, gamma 1)
- Ptpn11 (protein tyrosine phosphatase, non-receptor type 11)
- Abl1 (ABL proto-oncogene 1, non-receptor tyrosine kinase)
- Nrp1 (neuropilin 1)
- S100a10 (S100 calcium binding protein A10)
- Fmn1 (formin 1)
- Map4k4 (mitogen-activated protein kinase kinase kinase kinase 4)
- Kdr (kinase insert domain receptor)
- Hrgl1 (histidine-rich glycoprotein like 1)
- Gpm6b (glycoprotein m6b)
- Iqgap1 (IQ motif containing GTPase activating protein 1)
- Dmtn (dematin actin binding protein)
- Tek (TEK receptor tyrosine kinase)
- Ptprj (protein tyrosine phosphatase, receptor type, J)
- Src (SRC proto-oncogene, non-receptor tyrosine kinase)
- Wnt4 (Wnt family member 4)
- Cfl1 (cofilin 1)
- Enpp2 (ectonucleotide pyrophosphatase/phosphodiesterase 2)
- Arhgap6 (Rho GTPase activating protein 6)

GO term: regulation of cell-substrate junction organization
Any process that modulates the frequency, rate or extent of cell-substrate junction organization.
Identifier: GO:0150116
Parent terms: is a regulation of cellular component organization
Regulates: regulates cell-substrate junction organization
Child terms with annotated genes: regulation of cell-substrate junction assembly (75); regulation of focal adhesion disassembly (10); positive regulation of cell-substrate junction organization (40); negative regulation of cell-substrate junction organization (20)
